# MP_ABNORMAL_PHRENIC_NERVE_MORPHOLOGY

Organism: Mus musculus
Source: MSigDB 2026.2.Mm, Mammalian Phenotype Ontology

any structural anomaly of motor, sensory and sympathetic neuron axons that project to the diaphragm and other tissues

Members (25):
- Bax (BCL2-associated X protein)
- Cacna1s (calcium channel, voltage-dependent, L type, alpha 1S subunit)
- Chat (choline O-acetyltransferase)
- Chrng (cholinergic receptor, nicotinic, gamma polypeptide)
- Clip3 (CAP-GLY domain containing linker protein 3)
- Clp1 (CLP1, cleavage and polyadenylation factor I subunit)
- Cpeb4 (cytoplasmic polyadenylation element binding protein 4)
- Ecel1 (endothelin converting enzyme-like 1)
- Ednrb (endothelin receptor type B)
- Erbb2 (erb-b2 receptor tyrosine kinase 2)
- Lmnb1 (lamin B1)
- Lrp4 (low density lipoprotein receptor-related protein 4)
- Musk (muscle, skeletal, receptor tyrosine kinase)
- Mycbp2 (MYC binding protein 2, E3 ubiquitin protein ligase)
- Nrg1 (neuregulin 1)
- Pou3f1 (POU domain, class 3, transcription factor 1)
- Rhot1 (ras homolog family member T1)
- Scarb2 (scavenger receptor class B, member 2)
- Slc5a3 (solute carrier family 5 (inositol transporters), member 3)
- Srrm4 (serine/arginine repetitive matrix 4)
- Stac3 (SH3 and cysteine rich domain 3)
- Stmn2 (stathmin-like 2)
- Tbce (tubulin-specific chaperone E)
- Unc5c (unc-5 netrin receptor C)
- Vegfa (vascular endothelial growth factor A)

Exact source: MP:0001078
